Gene list: hsa-miR-26b
Species: Homo sapiens
Database: Harmonizome dataset TargetScan Predicted Conserved microRNA Targets
Description: microRNA 26b. microRNAs (miRNAs) are short (20-24 nt) non-coding RNAs that are involved in post-transcriptional regulation of gene expression in multicellular organisms by affecting both the stability and translation of mRNAs. miRNAs are transcribed by RNA polymerase II as part of capped and polyadenylated primary transcripts (pri-miRNAs) that can be either protein-coding or non-coding. The primary transcript is cleaved by the Drosha ribonuclease III enzyme to produce an approximately 70-nt stem-loop precursor miRNA (pre-miRNA), which is further cleaved by the cytoplasmic Dicer ribonuclease to generate the mature miRNA and antisense miRNA star (miRNA*) products. The mature miRNA is incorporated into a RNA-induced silencing complex (RISC), which recognizes target mRNAs through imperfect base pairing with the miRNA and most commonly results in translational inhibition or destabilization of the target mRNA. The RefSeq represents the predicted microRNA stem-loop. [provided by RefSeq, Sep 2009] (NCBI Entrez Gene Database, 407017)
Link: http://www.targetscan.org/cgi-bin/targetscan/vert_70/targetscan.cgi?mirg=hsa-miR-26b
Set type: microRNA
Association: target gene-microRNA associations predicted using conserved miRNA seed sequences
Measurement: association by computational motif search

Genes (872):
DNA2, SLC7A11, TRPC3, SLC33A1, TIMCC, NUP50, ATAD2B, TTC13, RAB5IF, TSLIG3B, BFAR, RESF1, MFAP3, PALM3, HMGA1, RIPPLY3, SLC25A36, PAWR, ATF2, TGIF2-RAB5IF, MTX2, STRADB, RPGR, GMDS, MSMO1,
RPS6KA6, TOB1, MAPK6, ZDHHC6, HGF, DFFB, ACBD5, LARP1, ASPN, G2E3, GMFB, ATP1A2, PRKCD, TNRC6A, RBM46, SYT10, EZH2, THRAP3, PFKFB3, TMEM184B, TMEM106B, CILP, GPR52, THAP2, ADAM9,
BID, ALDH5A1, MAP7, TM4SF18, CHFR, PITPNC1, CDC6, VANGL2, CIPC, FAM8A1, KLHL42, KPNA2, MYH10, FLVCR1, DCDC2, ST6GAL2, MXI1, RDH14, EP400, EPC2, TSLIG3A, CTH, DEPDC1, TMC7, STYX,
NCAM2, C9orf40, RBM24, ACSL3, ZNF608, HSPA8, ADAM19, ANKS1B, PTGS2, BLOC1S2, PEX13, SENP5, SLC30A7, WNK3, ANKS1A, TNRC6B, RHOU, PMAIP1, TXNRD3, SULF1, COMMD8, NTN4, TBC1D15, SEPTIN10, ZNF462,
DLG4, CPSF2, BAZ2B, TMEM68, UBE4B, CCDC6, MRAS, TASOR, HOXC4, TBC1D4, PON1, POLR3G, CCDC28A, CD200, MAB21L1, NAB1, NIPAL4, REEP3, STK39, SEMA6D, PAN3, E2F7, SRP19, TAF9B, PLEKHG1,
ARPP19, KALRN, SAMD8, SLC25A16, ZBTB18, RBM20, SRGAP1, OVOL2, MTFMT, RELCH, RNF6, UBE2H, MAEA, COL10A1, DMRT3, SLC38A2, NAMPT, PRKCQ, HOXA5, LIN28B, NFE2L3, RCN2, MGAT4A, ATP11C, SLC12A2,
CDK2AP1, RCBTB1, PLCB1, SSX2IP, TET2, GSR, PPP1R3D, PTPN13, KIAA2013, METAP2, TANK, ZNF410, EPHA2, CHAC1, FA2H, INHBB, TTPAL, PLOD2, CASZ1, KLHL24, B4GALT4, RNF141, FGF9, GSK3B, INTU,
TBC1D12, LOXL2, HPGD, NAP1L5, REST, ACVR1C, BOD1, SMAD1, DAPK1, ULK1, DEPDC1B, COL1A2, USP3, CXADR, FHIP1A, FRAT2, CPED1, NXPE3, WDR33, CHORDC1, UBR3, CTNND2, TMEM86A, PAK2, FGD1,
ABCC4, GRHL3, PRDX3, PDHX, NABP1, ADM, OTUD4, GPSM1, TRIB2, RASSF3, NID1, VPS13C, MARK1, USP15, BAK1, FGFR1OP2, MTDH, CKS2, SLC10A4, SNN, PHAX, RAB3IP, BHLHE40, HSPA13, HAS3,
DIDO1, TAB3, MAT2A, ANKIB1, KCNK1, LRRC2, CHAF1A, ITPRIP, CNPY1, PHF6, ZDHHC7, TMPPE, RP2, MIER3, A1CF, NUDT11, AKAP7, RASGEF1A, MAP2, HEPHL1, RAB21, OSBPL11, CEMIP2, STRBP, LSM11,
CDK8, EIF4G2, EPHA5, ATPAF1, JAG1, PPP3R1, RAP1A, PLEKHH1, DNAJB5, USP53, RGS4, LSM12, SRCAP, FRMD4B, MAN2A1, CLASP2, KCNJ2, HECTD4, ZIC5, MTM1, KCNQ4, SACS, HAO1, SLC24A4, SAMD12,
CREBL2, NUP210, CAPZB, USP27X, RTN1, GRB10, DUSP5, SCN5A, TENT2, GTF3C2, TET3, EYA3, RANBP10, GNA13, RCN1, LNX2, PDE3B, INTS2, SHTN1, PTPRD, CEP350, HOXA9, G3BP2, DENND10, RAB31,
SFXN1, PHLDB2, CHST3, SLC19A2, CARMIL1, NCEH1, ARPP21, ZDHHC20, DLG5, BCL7B, HOXC9, OSBPL2, DBR1, ESRP1, PFDN4, LTBP1, GMNC, TSPYL4, CCNJL, VGLL4, ITGA5, MKRN3, LPAR3, MICAL3, ADNP2,
ADAT1, ABL2, REEP4, PLCXD3, DMXL1, PTEN, CELF2, UBE2G1, GPR146, KBTBD8, ARHGAP17, BCR, SH3D19, PCK1, KMT5A, MAP10, CAMSAP1, TSC22D4, YTHDF3, MEX3B, KMT2C, NAGPA, PRTG, RTF1, TNRC6C,
EIF2S1, MYCBP, ZNF469, FRAT1, KLHL18, PURA, KCNH7, COL11A1, JAKMIP2, IPMK, FBXO11, PURG, TMEM200B, POM121, PIM1, DOCK4, PPM1H, GARIN1B, ARMCX2, LIMS1, PHF21A, CDK13, STAG3L4, PDE4B, RLF,
ERO1B, LCOR, PTER, PCDH9, SERBP1, TBC1D13, MFHAS1, ULK2, USP25, HSDL2, TRPS1, RELL1, OSTM1, SLC1A1, ERLIN1, CHD1, SLC25A37, LUZP6, UBE2D1, PXYLP1, HOOK1, UBTD2, SMARCA5, MTPN, ZSWIM6,
POM121C, CEP68, NUS1, XKRX, LINGO1, RUFY3, DCAF7, MAN1A2, NRG2, MYO5B, PPP3CB, GNPNAT1, NIPBL, SALL1, SLC7A6, DNAJC21, PPP1R15B, TMCC1, EPG5, EIF3A, UBR4, CTTNBP2NL, DYRK1A, TWF1, PWWP3B,
SSH2, HOXD13, EDRF1, ARHGAP21, SERP1, EPS15, UBN2, ATOSB, YAF2, DENND1B, FAM199X, SLC25A20, RHOQ, ALS2, DAB2, PCDH18, NSD2, NKTR, PDCD10, ABCA1, ANK2, SAR1B, ADAMTS19, CTDSP2, CDH4,
CBLL1, IPPK, LEF1, ATP10A, CREBBP, SIRAL2, ZNF655, RBM47, MAP3K2, ZNF275, AMOT, PEDS1, ATP9A, CDH2, BICRAL, CHSY1, PDIK1L, PPP2R5A, PHF3, ITPRID2, CDH11, CNOT12, DDX17, CNR1, TBC1D32,
MCC, MCL1, RGS6, TRPM6, SLC35A3, TRPC6, COX5A, ARHGAP29, GRAMD1C, TMEM248, PECAM1, UBE2E2, HECTD3, RBMS1, FBXO28, NWD2, NEK6, CDKN1C, PI4K2B, TP53INP1, HOMER1, LASP1, CDK5R1, CYRIB, SH2D5,
ACAP2, NLGN1, NCOA4, PFKFB2, SH3RF1, SLC71A1, SPTBN1, BTBD7, ZNF385B, KMT5C, OAF, C2CD5, DRAM1, COPS7B, BPNT2, ABHD5, RANBP9, EPHA7, BCL11A, KCNE4, OTUD1, GALNT7, NR1D2, ZNF106, ARL5B,
ITGA4, FBXL19, ARL6IP6, ARID3A, STAC2, LRRTM4, LLPH, NUP153, KPNA6, USP37, CMTM4, WIPF2, TTC39C, ESR1, MEGF11, TRAF3, ZFC3H1, TCF12, DNMT3B, PPP4R1, APCDD1, SLC9A2, GREB1, PHF20, RB1,
TNKS2, PAG1, STK4, AGPS, GDF11, MKNK2, CHD5, COPS2, BRWD1, ZFHX4, PHAF1, TET1, MEGF9, NETO1, SLC38A1, MTMR1, CCN2, TMEM260, ABR, ANKRD11, PJA2, ADAMTS18, ERMP1, SLC6A6, ZDHHC18,
S100PBP, KLF4, COL22A1, DENND5B, ITPR1, TBC1D30, YWHAE, PRSS35, UBR1, SLC22A23, ICE1, WNK1, EHD1, ARID2, MREG, ZCCHC24, SLC6A15, KAZN, ZNF710, SLC35E2A, ALX4, HS6ST1, BRWD3, SLC35E2B, UBTF,
ADAM12, ARB2A, NOVA1, EAF1, HAS2, MYPOP, DDX52, RYR3, PCNX1, SLC16A6, DNAJA2, KDM6A, TMEM135, C2CD2L, ERC2, MARCHF1, JARID2, CTNNBIP1, SOX17, COL5A1, NACC2, UBE2J1, HUWE1, HNF1B, SLC2A3,
ZNF217, SLC7A1, ZCCHC2, MOG, TFAP2A, GATA4, RBM12B, SOX6, SCML4, CELSR1, TFAP2E, TP63, SIRAL1, KY, GGA3, MEX3C, TENT5C, TIAL1, SLC4A4, PGRMC2, RAB11A, BHLHE22, DCBLD2, PRR5L, CSNK1G1,
PRKAG2, NUAK2, ELAVL2, TLK2, UBE2K, UBE3A, GABRA4, PPP2R3A, ZNF629, TANC2, LMAN1, ELAVL3, UBE2QL1, RNF138, MAP3K1, PTP4A1, RAP2C, MNX1, MFSD6, HTR2C, NLK, SMAD4, ARHGEF26, TFAP2C, CACNB2,
PLBD2, ENPEP, RNF170, TPPP, TCF7L2, TTC28, CELF1, SHC4, SOCS6, WNT5A, FNIP1, ATXN7, B4GALT1, FPGT, DDX3X, PIK3R3, SLC26A9, MAP1A, TMEM33, USP9X, CARM1, NHS, ZNRF3, MIB1, CPEB4,
WAPL, HNRNPUL1, XPR1, CDK6, BICD2, NRAS, ENC1, GRSF1, SRSF3, RCOR1, EIF5, OCLN, ZBTB38, PLXND1, MITF, WWP2, RPRD2, IPO7, LRCH1, CDR2L, GOLGA3, NAA15, LHX1, CCNL2, CPEB2,
MYLK3, NHSL1, MATR3, HIPK2, GRK2, TMEM88, EFCAB14, CREBZF, PRELP, CPEB3, LARP4B, SCAMP1, BBX, COL4A3, MAP3K9, TP53INP2, SBNO1, ANKRD52, KPNA3, RFX7, RPS6KA2, NIPA1, CCNJ, MAP1B, MFAP3L,
LMLN, CEBPG, C1GALT1, CORO1C, PPM1B, COL19A1, TMEM43, ZC3H7B, ARHGEF12, MMP14, ZNF697, PTPN3, HS2ST1, FAXC, TLCD4, LPP, MEF2C, PLCL1, ETNK1, MED13L, ITGB8, ARK2N, HELZ, ACER3, ITGA6,
PELI2, DNAAF9, HIPK1, LHFPL4, GRK3, ZYG11B, DCUN1D3, CPM, FUT9, SLC2A13, LETM1, FOXP2, HMGA2, ZFHX3, VSIG10, DUSP4, AGPAT5, ACADSB, MAP9, ANKRD50, ARHGAP26, TMEM64, IGF1, ADGRL1, PLXNA2,
KCNN3, ACVR2B, AGO1, AMMECR1, PANK1, PDE4D, SSPN, HAPLN1, ACSL4, TMTC3, PRKAA2, PGM2L1, YPEL1, REPS2, ZNF652, PSD3, SNX30, BCL9L, KCTD16, PAIP2B, PIK3C2A, ARL4C, RORA, CACNA1C, MMP16,
SMAD2, PGR, ST8SIA4, CCSER2, ZKSCAN8, KIF21B, ONECUT2, ZNF516, KLHL15, ZNF148, LIFR, KCMF1, C2CD2, ADAMTS6, ZFX, GALNT10, CREBRF, NEXMIF, ABHD2, FOXJ3, RIMKLA, MLEC, SYT2, TRERF1, AAK1,
KIAA1549L, VMA21, SH3PXD2A, CREB1, FBXW2, CACNB4, E2F2, SOCS7, SGMS2, CCDC50, TNPO1, UGGT1, CCND2, CHIC1, NRIP1, GPR12, PLEKHM3, USF3, NAV1, TAOK1, TMEM178B, BCAT1
